MDC1-AS1
Homo sapiens, Enrichr library lncHUB lncRNA Co-Expression

Set type: genes whose expression correlates most with the named gene across public RNA-seq samples
Resource: https://amp.pharm.mssm.edu/lnchub/

Genes (100):
- ABCF1 (ATP binding cassette subfamily F member 1)
- ANAPC1 (anaphase promoting complex subunit 1)
- ATAD5 (ATPase family AAA domain containing 5)
- ATXN2L (ataxin 2 like)
- BAG6 (BAG cochaperone 6)
- BLTP3A (bridge-like lipid transfer protein family member 3A)
- BRCA1 (BRCA1 DNA repair associated)
- BRPF1 (bromodomain and PHD finger containing 1)
- CAD (carbamoyl-phosphate synthetase 2, aspartate transcarbamylase, and dihydroorotase)
- CASP2 (caspase 2)
- CENPF (centromere protein F)
- CEP85 (centrosomal protein 85)
- CHAMP1 (chromosome alignment maintaining phosphoprotein 1)
- CKAP5 (cytoskeleton associated protein 5)
- CLSPN (claspin)
- CYB5R5 (cytochrome b5 reductase 5 (putative))
- DBF4B (DBF4B-CDC7 kinase regulatory subunit)
- DENND4B (DENN domain containing 4B)
- DHX16 (DEAH-box helicase 16)
- DHX9 (DExH-box helicase 9)
- DNMT1 (DNA methyltransferase 1)
- DOT1L (DOT1 like histone lysine methyltransferase)
- DTL (denticleless E3 ubiquitin protein ligase adapter)
- EP300 (EP300 lysine acetyltransferase)
- EP400 (E1A binding protein p400)
- FBXL18 (F-box and leucine rich repeat protein 18)
- GCN1 (GCN1 activator of EIF2AK4)
- GNL3L (G protein nucleolar 3 like)
- GPATCH8 (G-patch domain containing 8)
- HARBI1 (harbinger transposase derived 1)
- HASPIN (histone H3 associated protein kinase)
- HCFC1 (host cell factor C1)
- HUWE1 (HECT, UBA and WWE domain containing E3 ubiquitin protein ligase 1)
- INCENP (inner centromere protein)
- IPO9 (importin 9)
- KHSRP (KH-type splicing regulatory protein)
- KIF14 (kinesin family member 14)
- KIF4B (kinesin family member 4B)
- KMT2D (lysine methyltransferase 2D)
- KNTC1 (kinetochore associated 1)
- KPNB1 (karyopherin subunit beta 1)
- MCM8 (minichromosome maintenance 8 homologous recombination repair factor)
- MDC1 (mediator of DNA damage checkpoint 1)
- MED12 (mediator complex subunit 12)
- MPHOSPH9 (M-phase phosphoprotein 9)
- MYO9B (myosin IXB)
- NCAPG2 (non-SMC condensin II complex subunit G2)
- NEMP1 (nuclear envelope integral membrane protein 1)
- NUP153 (nucleoporin 153)
- NUP160 (nucleoporin 160)
- NUP188 (nucleoporin 188)
- NUP205 (nucleoporin 205)
- NUP214 (nucleoporin 214)
- PDCD11 (programmed cell death 11)
- PFAS (phosphoribosylformylglycinamidine synthase)
- POLA1 (DNA polymerase alpha 1, catalytic subunit)
- POLE (DNA polymerase epsilon, catalytic subunit)
- POLH (DNA polymerase eta)
- POLR1A (RNA polymerase I subunit A)
- POM121C (POM121 transmembrane nucleoporin C)
- PPT2 (palmitoyl-protein thioesterase 2)
- PRKDC (protein kinase, DNA-activated, catalytic subunit)
- PRPF8 (pre-mRNA processing factor 8)
- PRRC2A (proline rich coiled-coil 2A)
- RAD54L2 (RAD54 like 2)
- RBM14 (RNA binding motif protein 14)
- RBM28 (RNA binding motif protein 28)
- RPAP1 (RNA polymerase II associated protein 1)
- RRP1B (ribosomal RNA processing 1B)
- SAP130 (Sin3A associated protein 130)
- SCAF4 (SR-related CTD associated factor 4)
- SF3A1 (splicing factor 3a subunit 1)
- SLC35E2A (solute carrier family 35 member E2A (pseudogene))
- SLX4 (SLX4 structure-specific endonuclease subunit)
- SMC1A (structural maintenance of chromosomes 1A)
- SMC3 (structural maintenance of chromosomes 3)
- SNRNP200 (small nuclear ribonucleoprotein U5 subunit 200)
- SPEN (spen family transcriptional repressor)
- SRCAP (Snf2 related CREBBP activator protein)
- TAF1L (TATA-box binding protein associated factor 1 like)
- TGFBRAP1 (transforming growth factor beta receptor associated protein 1)
- TMEM201 (transmembrane protein 201)
- TSGA13 (testis specific 13)
- TSNAX-DISC1 (TSNAX-DISC1 readthrough (NMD candidate))
- TTLL4 (tubulin tyrosine ligase like 4)
- TUBB (tubulin beta class I)
- UBAP2L (ubiquitin associated protein 2 like)
- UBR4 (ubiquitin protein ligase E3 component n-recognin 4)
- URB2 (URB2 ribosome biogenesis homolog)
- VARS1 (valyl-tRNA synthetase 1)
- XPO5 (exportin 5)
- ZBED4 (zinc finger BED-type containing 4)
- ZBTB9 (zinc finger and BTB domain containing 9)
- ZFP91-CNTF (ZFP91-CNTF readthrough (NMD candidate))
- ZKSCAN4 (zinc finger with KRAB and SCAN domains 4)
- ZKSCAN8 (zinc finger with KRAB and SCAN domains 8)
- ZNF142 (zinc finger protein 142)
- ZNF318 (zinc finger protein 318)
- ZSCAN20 (zinc finger and SCAN domain containing 20)
- ZSCAN22 (zinc finger and SCAN domain containing 22)
